# GOBP_REGULATION_OF_PRODUCTION_OF_MOLECULAR_MEDIATOR_OF_IMMUNE_RESPONSE

Organism: Mus musculus
Source: MSigDB 2026.2.Mm, GO biological process

regulation of production of molecular mediator of immune response

Members (184):
6030468B19Rik Angpt1 Aplf Apoa1 Apoa2 Arg1 Arid5a Atad5 Atg5 B2m Bcl6 Bst2 Btk Calhm6 Ccr2 Cd160 Cd22 Cd226 Cd244a Cd27 Cd28 Cd36 Cd37 Cd40 Cd40lg
Cd55 Cd55b Cd7 Cd74 Cd81 Cd86 Cd96 Cgas Clcf1 Clec7a Clnk Cuedc2 Ddx1 Ddx21 Dennd1b Dhx36 Dnajb9 Ephb2 Evpl Exosc3 Exosc6 F2rl1 Fcer1g Fcgr2b Ffar2
Ffar3 Foxp1 Foxp3 Fzd5 Galnt2 Gata3 Gimap3 Gimap5 Gm42742 Gpi1 Hfe Hk1 Hmces Hmox1 Hpx Htr2a Ifnb1 Ifng Ighm Il10 Il13 Il13ra2 Il17a Il17f Il18
Il18r1 Il1b Il1r1 Il2 Il21 Il27ra Il33 Il4 Il4ra Il5 Il6 Inava Irak3 Irf5 Ivl Jak3 Kit Klk7 Kmt5b Kmt5c Lacc1 Laptm5 Lilrb4a Mad2l2 Malt1
Map3k7 Mavs Mif Mir181b-1 Mir181b-2 Mlh1 Msh2 Mzb1 Ndfip1 Nlrp3 Nmu Nmur1 Nod2 Nr4a3 Nsd2 Parp3 Paxip1 Pgc Phb1 Phb2 Pkn1 Pkp3 Plcg2 Pms2 Ppl
Prkcz Prkdc Ptpn22 Ptprc Rbp4 Rif1 Rigi Rsad2 Rtn4 Sash3 Scimp Sectm1a Sectm1b Sema7a Shld1 Shld2 Shld3 Siglecg Sirt1 Slamf1 Slc15a4 Smad7 Sphk2 Spon2 Stat6
Stx4a Supt6 Tbx21 Tek Tfrc Tgfb1 Tgfb2 Tgfb3 Ticam1 Tlr2 Tlr3 Tlr4 Tlr9 Tmbim6 Tnf Tnfaip3 Tnfrsf14 Tnfrsf1b Tnfrsf4 Tnfsf13 Tnfsf4 Traf2 Traf6 Trex1 Tril
Trim6 Trp53bp1 Trpm4 Vpreb3 Vsir Wnt5a Xbp1 Xcl1 Zpbp2

Exact source: GO:0002700
